Armillaria gallica: curated Gene Ontology annotations
Source: UniProt-GOA
Evidence codes: EXP inferred from experiment; IDA direct assay; ISS sequence or structural similarity

terpenoid biosynthetic process (biological process, GO:0016114)
- PRO1 (Delta(6)-protoilludene synthase): involved in, IDA PMID:21148562

membrane (cellular component, GO:0016020)
- luz (Luciferase): located in, ISS

cyanide hydratase activity (molecular function, GO:0030196)
- ARMGADRAFT_1007240 (Cyanide hydratase): enables, EXP PMID:31795104

magnesium ion binding (molecular function, GO:0000287)
- PRO1: enables, IDA PMID:21148562

terpene synthase activity (molecular function, GO:0010333)
- PRO1: enables, IDA PMID:21148562
